Organism: Canis lupus familiaris
Source: Gene Ontology annotations
Aspect: molecular function
Evidence codes: IEA electronic annotation

Genes annotated directly (1):
- HSD17B10 (hydroxysteroid 17-beta dehydrogenase 10): enables, IEA

GO term: chenodeoxycholate 7-alpha-dehydrogenase (NAD+) activity
Catalysis of the reaction: chenodeoxycholate + NAD+ = 7-oxolithocholate + H+ + NADH.
Identifier: GO:0106281
Parent terms: is a steroid dehydrogenase activity, acting on the CH-OH group of donors, NAD or NADP as acceptor
